# histone H4R3 methyltransferase activity

Organism: Macaca mulatta
Source: Gene Ontology annotations
Aspect: molecular function
Evidence codes: IEA electronic annotation

Catalysis of the reaction: S-adenosyl-L-methionine + (histone H4)-arginine (position 3) = S-adenosyl-L-homocysteine + (histone H4)-N-methyl-arginine (position 3). This reaction is the addition of a methyl group to the arginine residue at position 3 of histone H4, producing histone H4R3me.

Genes annotated directly: enables, IEA (5):
PRMT1, PRMT3, PRMT5, PRMT6, PRMT7

Identifier: GO:0044020
Synonyms: histone H4KR3 methylation; histone H4R3 arginine methylase activity; histone methylase activity (H4-R3 specific); histone methyltransferase activity (H4-R3 specific); histone-arginine N-methyltransferase activity (H4-R3 specific)
Parent terms: is a protein-arginine N-methyltransferase activity; is a histone H4 methyltransferase activity
